MP_ABNORMAL_HEART_LEFT_VENTRICLE_MORPHOLOGY
Mus musculus, MSigDB 2026.2.Mm, Mammalian Phenotype Ontology

any structural anomaly of the left lower chamber of the heart

Exact source: MP:0003921

Members (381):
3425401B19Rik, 4933434E20Rik, 5430431A17Rik, Aak1, Aars1, Aars2, Abca1, Abcc9, Abcg8, Ace2, Ackr3, Acot12, Actn2, Adam17, Adam19, Adamts19, Adamts6, Adamtsl2, Adgrl2, Adipoq, Adipor1, Adm, Adra1b, Agtr1a, Agtr2,
Aifm1, Akap12, Aldob, Alpk3, Anks6, Aoc1, Ap2b1, Apol10b, Arb2a, Arhgap24, Arhgap40, Ascc2, Atad5, Atcayos, Atp1a1, Atp2a2, Atp6ap2, Bag5, Baz1b, Brat1, Brd2, Calb1, Camsap3, Cap2, Capza2,
Casp8, Casq2, Cav1, Cav3, Ccl2, Ccr2, Cdc123, Cdk5rap3, Cela2a, Chga, Chst11, Chtop, Cib2, Ckm, Ckmt2, Cluh, Cmtm3, Cnot3, Col11a1, Col1a2, Col4a2, Cox14, Cox7a1, Cpxm2, Crk,
Cryab, Csrp3, Ctnna3, Ctsl, Cxadr, Cxcr4, Cybb, Cyfip2, Cyp26b1, Cyp2j5, D830005E20Rik, Daam1, Des, Dkk1, Dnah11, Dnah5, Dnase1l2, Dnd1, Dsc2, Dsg2, Dsp, Dusp7, Dusp8, Ecsit, Eddm3b,
Efcab14, Efna1, Efnb2, Eftud2, Egfr, Egr2, Ehbp1l1, Eln, Emc4, Epo, Erg, Ergic2, Ergic3, Ets1, F2r, Fam120b, Fancm, Fbn1, Fbxo22, Fbxo36, Fbxw5, Fgf16, Fgf9, Fgfr2, Fitm1,
Fitm2, Fkbp1a, Fkbp1b, Fnip1, Foxc1, Foxh1, Foxj1, Foxm1, Fzd8, Gaa, Gab1, Galnt1, Gata4, Gata5, Gbe1, Gcdh, Gja1, Gla, Gngt2, Gpld1, Grem2, Gt(ROSA)26Sor, Hand2, Hbegf, Hdac9,
Hdnr, Hells, Hexim1, Hey2, Hilpda, Hmcn2, Hmga1, Hoxa1, Hoxa3, Hras, Hrc, Hspb7, Hspb8, Hspg2, Hycc1, Idua, Ier3, Igf2r, Il17rd, Il18, Il6, Impact, Ins2, Invs, Iqcb1,
Irx4, Itgb3, Jarid2, Kcnj8, Kcnn4, Kcns2, Kctd15, Kl, Klf15, Klf3, Klk1, Kras, Lama4, Lamp2, Lbx1, Ldb3, Lep, Lepr, Leprotl1, Lmna, Lmod2, Lox, Lrig3, Lrp2, Lrrc10,
Ltbp4, Man1b1, Map3k1, Map3k12, Mapk7, Mapkap1, Matr3, Mb, Mdc1, Megf8, Mgp, Mir208a, Mir350, Mir503hg, Mlip, Mlkl, Mmp2, Mmp9, Mpl, Mpp3, Mrgprd, Mrps12, mt-Co1, Mta1, Mthfd2,
Mus81, Mybpc3, Myh10, Myh11, Myh6, Myl2, Myl7, Mylk3, Myoz2, Mypn, Napa, Ncam2, Ncf1, Ncor1, Ndst1, Ndufs6, Nedd4l, Nek1, Nexn, Nfatc1, Ngf, Nkx2-5, Nol3, Nos1, Nos3,
Notch1, Nppa, Npr1, Ntf3, Ntrk3, Opa3, Oxa1l, Pard3b, Parp2, Pax3, Pax9, Pcdha9, Pcdhgc3, Pdgfb, Pdgfrb, Pdlim3, Pdlim5, Pex1, Pfkm, Phc1, Phf8, Pierce1, Pkd1, Pla2g4a, Plat,
Platr4, Plce1, Pnpla2, Polg, Ppp1r12b, Ppp1r14d, Ppp3cb, Ppp3r1, Prdm1, Prdm15, Prdm4, Prdm8, Prmt7, Prss48, Ptcd1, Ptger4, Ptpn11, Raf1, Rai2, Rb1cc1, Rbm20, Rbm39, Rbpj, Robo1, Rreb1,
Rxfp3, Rxra, Ryr2, Sap130, Scn2b, Scn5a, Scube3, Sdc2, Sec13, Serac1, Setd5, Sh3pxd2a, Shc1, Shroom3, Skil, Slc10a2, Slc2a12, Slc39a4, Slc39a8, Slc4a1, Slc5a7, Slc6a6, Slc8a1, Slco2a1, Smtn,
Snrk, Snx25, Sod2, Sos1, Spp1, Sptbn1, Srsf5, Ssr1, Stat1, Stk39, Sulf1, Synm, Tal1, Tatdn1, Tbx20, Tbx5, Terc, Tgfb2, Thbs4, Thra, Timp3, Timp4, Tlr2, Tnf, Tnnc1,
Tnni3k, Tnnt2, Tonsl, Trappc10, Trex1, Trim45, Trim54, Trim63, Trp53bp1, Trpm2, Ttn, Tulp4, Txnip, Ube3c, Vav2, Vav3, Vcan, Vdr, Vgll4, Wnt5a, Wrn, Xirp2, Xpnpep1, Ywhae, Ywhaq,
Zdhhc2, Zfp280d, Zfp418, Zfpm2, Zmpste24, Zscan10
